Set: CMK86
Species: Homo sapiens
Database: Harmonizome dataset CCLE Cell Line Gene Expression Profiles
Description: Acute megakaryoblastic leukemia cell line. (BRENDA Tissue and Enzyme Source Ontology, BTO_0004960)
Set type: cell line
Association: gene-cell line associations by differential expression of gene across cell lines
Measurement: gene expression by microarray

High expression (691):
GJA4, C20orf96, RBPMS2, PRKN, MSS51, MPIG6B, COL23A1, ATP7B, SLC12A6, ITGA4, PDZD8, SVOPL, SSBP3, NRROS, VPS36, TSPAN32, USP48, SLC39A3, LDB1, ZNF792, TLN1, FERMT3, CSF2RB, ZBTB44, GATA1,
MYO16, ZBTB16, SLA2, SOS1, DNAJC6, HDC, KIFAP3, C11orf40, TFR2, SF3A2, RRP1B, KDM5D, NFE2, SETD1A, NPRL3, KCNH2, GRIK1-AS1, MARCHF8, NLK, DCAF15, SRRM1, GYPB, YOD1, PRKCQ, TTLL10,
SART1, ITGAM, TUBB1, CFAP97D1, AP1B1, SF3A1, BMP2K, CBFA2T3, TADA3, MIER2, SHCBP1L, INKA1, PTPN7, HYAL3, SNRNP40, DLC1, FN3K, MED12, FAM30A, ABCC4, POGK, CA1, RCC2, NTN1, PHACTR4,
ARMC8, RGS6, TESPA1, MEX3B, ARHGAP6, CD34, GYPA, CTSW, ZNF385A, RASGRP4, NCF4, HPGDS, SZT2, CASS4, FCER1A, PF4, CAGE1, PDE6G, TGFB1, NAA80, FAM20B, RNF130, MACO1, PLA2G6, TTC31,
PTBP1, C11orf21, TFRC, ATAD3A, CNRIP1, UNC13D, PPBP, ZNF609, KEL, SAFB2, SYCP2L, TMEM164, GPR85, ZMYND8, SPTA1, COL6A5, MYOC, MPL, FREM1, PARVB, AGPAT4-IT1, LTC4S, STXBP5, LMO2, AMMECR1,
RPA2, PRR12, USP24, ALS2, RIPOR3, COL20A1, ADCY7, CFAP210, TBC1D32, AGPAT4, HDAC10, ATP13A4, UCMA, CD164, RHOG, MATK, PITPNM2, MEIOB, CENPT, SRSF4, ITGA2B, SYCP1, CLEC1B, NTRK1, TIE1,
TRIM28, CLSPN, RHCE, GATA2, ARHGAP15, CEP57L1, TAOK2, LAMTOR1, CFAP68, PLCB2, RCOR3, CD40LG, MINPP1, LACRT, CPPED1, GABBR1, SPTBN2, TTC5, KAZN, LARP1, ZNF362, ATP13A2, SLC40A1, STARD8, KLF1,
MYL4, CR1, PKLR, GCSAML, CD84, SCAF8, ADAMTS3, SIPA1, SELP, FAM117A, OCLM, EPB41, NPL, PBX2, PPP1R8, CFHR2, REXO1, ROBO2, SHANK3, DNAAF3, SPEN, RHAG, LTK, NKAPD1, KLRG1,
STAM, SLC5A10, GLO1, TEX15, SH3BGRL, PTPRA, CPA3, ARID1A, ELMO1, PKN1, PNN, B3GNT2, CLCN4, OIT3, ABHD14B, MAN2A2, RAVER1, CIZ1, TNFRSF25, CCDC9, ZFP57, SLC45A3, DFFB, TTC7B, CYTL1,
HPSE2, HBS1L, RGS18, CTNNBL1, XK, P2RX5, LOC401134, HSH2D, CYP7B1, MAZ, UBALD1, CRACD, GYPE, EPB42, PSTPIP2, TMEM39B, KIF13A, CRLS1, PLCXD1, CD7, PLEKHG1, MRE11, KCNK5, SLC10A7, NFYC,
XAB2, NME8, IRX1, FABP2, ZFTA, KAT5, CRYBB2P1, ERMAP, PYCR2, PNMT, BOLA3-DT, LILRA3, ZNF646, KDM8, SRCAP, LENG8, HBG2, HLTF, ADAM6, PPP2R2D, CMTM5, ASB12, IL2RG, AKAP19, TXLNA,
TARBP1, PKIG, LCP2, TAL1, NDFIP1, C1orf174, SF1, WASF2, CXorf65, FHOD1, TFEC, LYL1, RNF214, FLOT2, NXF3, MTMR3, ACAD8, HNRNPAB, STK11, HBQ1, ZKSCAN3, GP1BA, BANF1, PTGDR2, STXBP2,
HDAC7, FAM76B, PCTP, GPSM3, NFRKB, RHD, ZC3HAV1, JAK3, NHEJ1, RFESD, HTRA2, GTPBP1, ABCB11, PPP1R9B, ANK1, LRRC71, PECAM1, TLE3, STAT5A, COP1, CFP, ZBTB48, AFF2, ESYT1, TUBGCP5,
RNF220, NUP98, RAPGEF2, ICAM4, SMIM12, THYN1, IBA57, FAM222B, GALC, RAB8A, FLI1, MORC3, SPINDOC, SPIN4, DUSP19, SMIM11, SAMD10, RRN3P2, GBGT1, TEX2, MED28, BRSK1, UTP11, UBASH3A, NMI,
KRTAP2-1, R3HDM4, LOC284379, UBOX5, MAT2A, PGBD2, MAGI1, CTDSP1, GP5, AAAS, EGFL7, CENPC, GRK2, GGA1, ALAS2, NRDE2, CALR, GABRA1, TRDC, HPGD, ACIN1, CCDC181, MTHFR, ZFAND4, COPS7B,
APOC1, GTSF1, G3BP2, PCNA, UROD, DMC1, ART4, TMCC2, GAPT, TTTY14, PIEZO1, DYRK1A, RNPS1, TMIGD2, GLOD5, CD300C, ATP6V0A2, FAM78A, MBOAT1, BRPF1, GAD1, SENP7, KCNC2, ETS2, XIRP2,
ASCC2, VPS26B, CFAP161, IRAK3, RELT, SPN, SWT1, STAB1, ACTB, SAMSN1, NCOA4, MAPK8IP3, CTTNBP2, ZNF787, MTSS1, ARRB1, PCF11, TRIM6, CR1L, MRPS12, LOC100506016, ZDHHC2, NECTIN1, LOC731424, DIP2B,
GFI1B, MMRN1, MAX, DIPK1B, LOC100507221, LINC01590, KIT, TREML2, AUNIP, DCAF1, HK1, RNF166, DPEP2, ARFGAP2, PITHD1, NIPSNAP3A, ZNF574, CD33, BAP1, HMBOX1, LIMD2, CPXM1, NSUN4, CEP85, CHST2,
TMEM91, PFAS, PSMB2, QRICH1, VN1R1, USP20, CCDC61, KIF2A, CCDC42, KDM5B, HBBP1, GAB3, ZIM3, DLEU1, ZEB2, CNOT7, ZDHHC17, H2AX, PPIEL, PIK3R6, MLC1, KHSRP, DRAP1, TRIM58, SARS2,
ZNF628, CMPK1, AK2, FCER1G, CZIB, UBAC1, OSBPL6, ZFPM1, SMYD5, THUMPD1, INO80C, LOC100507054, ALAD, TNP1, MYCT1, RELA, STIM1, GP9, LOC401463, LYN, ARV1, MED16, GSE1, GRAP2, SNX5,
VMA21, RPL13A, MAP3K11, ULK3, PSMA8, GABPB1, ZFP36L2, LOC100506014, DENND4B, MMEL1, DSTYK, TP53RK, SMARCC2, ACKR1, PATZ1, MYCBPAP, TRIM13, NACA, TRIB2, RRN3, KDM1B, ANKRD27, TBPL1, TVP23C, PHF12,
TRDV3, RBM19, HSPA12B, SCAF4, HEMGN, PDCD4, TMEM50A, NID1, SPATC1L, SCARF1, PLEKHM2, CCDC28B, RRP1, NAALAD2, NCR3, RNASE6, IGF2BP1, MIER1, IGHV3-72, CLNS1A, ELAC1, SUSD1, CNOT8, ICAM5, GLYR1,
GHDC, RAB37, U2AF2, MPP1, SLC35E2A, POLR1H, SNHG4, HERC1, CLK4, KIAA1586, RBBP4, GPBP1L1, SLC19A1, OSM, FADS2, HCST, PPP3R1, MUS81, PDS5A, SOSTDC1, SLC24A4, ELOVL6, HHEX, IBTK, CCDC27,
MOB1B, COL6A6, SLC25A37, OSGEP, CHFR, PCLAF, MAP4K2, CD4, AIF1, SETD5, RSRP1, CARD9, SP3, NPAT, CHEK1, SRSF8, ZNF124, MYH7, ZNF276, PTGS1, LINC00226, APOBR, UBE4B, SF3A3, TRPC7,
ZNF296, KCNK6, NAT8B, SPPL2B, TNRC18, TESC, IL7, TFAP4, CCDC7, MAPKAPK3, PRAME, TIPE1, NUCLEOLIN, FAM124B, PRG2, UPF3A, SIRAL2, GGACT, RASSF1, LRFN4, MTR, DPP7, CHAMP1, ZNF692, STAT5B,
RASGRP2, PRKY, FLT4, ASAH1, STK40, PHF7, LINC00486, RAD52, RPUSD4, C5orf63, HERC3, LINC00550, GATAD2A, FBLN2, RENBP, FMNL1, ITGA9, HDAC6, IGHV3-73, IQCF3, PICALM, EWSR1, UBA7, HAVCR2, LRP2,
ARL6IP4, LOC100130503, ARL15, ERG, UTY, TBC1D10C, TIRAP, LOC153684, STAP1, MTFR1L, TARBP2, LOC100507250, CABIN1, SLC18A2, RREB1, EEFSEC, UCHL5, ZNF786, CYYR1, APOL4, TP53BP2, MAP1S, GFOD3P, PRMT2IP, HNRNPC,
NBPF3, AMPD3, PSMG1, ARHGEF1, TBXA2R, MS4A3, ZBTB46, PRAM1, HBB, NBEAL2, FAM193B, ZBTB17, GPATCH3, LDLRAD4, PADI4, PCDH11Y

Low expression (588):
FBP2 LOC541472 FAM167A-AS1 HLA-G TOB1 PCDHGA9 WDR49 SCMH1 PSG9 FSHB AGRP MANBAL FOXG1 KCNIP1 DRP2 INPP5K TBC1D16 IL17RA PLPP1 DMRTB1 CRYBG2 MAP3K9 GVINP1 HAGLR MAMSTR
SLC7A9 CNTFR EGLN1 BCAS4 LOC100271832 CFAP251 FGF4 DSCR8 TMEM145 TNS2 MMP21 IGF2R LOC100506675 C10orf53 ZNRF4 SRRM3 LAMP5 LMAN1L SLC38A1 PGM1 LINC02875 LOC574538 PHEX CD3G KLC2
LCE3D SEPTIN3 SDR9C7 MVB12B APOA5 TSSK3 CABLES1 KCNJ14 GAS1 ADCY3 ARHGEF25 DTX2P1-UPK3BP1-PMS2P11 SAT2 GAGE1 TMC2 TJP1 TFEB LRP1 RUSC2 FAM228A DRC4 HOMEZ SCGB1A1 LOC284080 ABHD17C
TTC39C CHRD SPEG UBTD2 CAMSAP2 POMT2 TMEM243 S1PR3 VPS37D CLTCL1 BCAR1 PM20D1 DKFZp451B082 TMED6 CNFN MMP10 TAS2R41 TBC1D9 C22orf23 CHRNA2 PCDHB1 PITPNA IPPK RSPH14 RASD2
ZPBP NKX3-2 TMEM8B DSCR10 WFS1 ITPK1-AS1 CARD10 MT1G NID2 PTPN21 NOTCH3 PPARD DDAH1 CAPN13 AGTRAP METTL27 PLCG1 FAM81A FAM181B TMEM37 SLC26A11 SOX6 SLC34A3 CEP170B SPINK2
TNFRSF11A E2F7 TGM5 PCDHA6 PELI3 CYP27A1 PRPF40B SQOR TLE1 EXD1 RND3 HIVEP3 SLC17A6 ITPR3 DNAJB2 GPR55 BEND4 CCL1 PLD5 SCGB2A2 CAMK2N2 TBX21 KIAA1671 C17orf75 GGN
EMILIN3 SLC46A1 HOXD8 SGPL1 CIDEA CD276 ADGRD1 ZNF771 SLC45A2 ZBED2 EVC TNFAIP1 FBXL16 DERL2 CDH7 ATP6V1C2 GCH1 TESK1 FAM220A HDHD5 KCNK15 GLIS1 SLC7A8 C3P1 UBC
SHB FAM171B RHBDL3 TMEM139 EGFR IGLV3-1 TAGLN3 ADCY9 CA14 PCDHGA1 PRR5L CLCN3 CEP89 MYCL SPAG9 CLVS2 EMC6 MED31 PCBP4 SMPX SIX2 NPHP1 CILP2 TP53 ATP6V1D
BPIFB6 PCNX2 ENPP1 BCL2L14 SYNPO ATCAY TRIB1 TMCO4 ZNF497 FILIP1 UNC79 BTC CD1C S100A12 OSCP1 CYP11B1 FARP2 FAM120A GALNT8 SLC41A2 EPOP PROK2 FAIM2 KCNK13 PXN
USH1G MGC15885 KCNQ1 LOC100507330 CD300LB PTPN3 APBB2 TIGAR MID2 KCTD11 VWA5B1 TK2 JUN ZP2 STX1B ABLIM1 FN1 GABRB1 ASIC5 VPREB3 SBF2 SLCO6A1 CCDC3 SH2D6 RAB17
LINC02909 RPA4 SPACA3 WNT7A PHYHIPL TSC22D1-AS1 GJD3 MAGEF1 LOC100506860 CXCL9 VSIG10 OAZ3 NDFIP2 SH2B2 LRRC36 SPEM2 EFNB3 TMEM51 CTAGE11P HABP4 NUMBL SLC39A6 IAH1 CHRNB3 UBE2W
UBE2E2 HOXD10 RPH3AL PSAPL1 DUSP26 DIPK1A LPP PFN2 DDIT4 ASPG RHOJ JMJD6 POU5F2 FANCD2OS CAMK2D TYSND1 IFNLR1 DDIT4L FSIP2 GH1 COL27A1 DACH2 LINC02381 MST1 ASB15
C4BPA B3GALT5-AS1 LMTK3 TMPRSS11D DENND2B ACE SESN2 C14orf132 STKLD1 BOLL TPD52 LOC100128653 ABCC8 CHRM1 SLC22A5 PLPPR5 IFT43 ATG101 LTF S100P TSIX SAXO1 APP TAAR1 LIFR-AS1
NCS1 BLCAP SAMD8 CLBA1 GPR153 C22orf42 PITPNM3 IGLV7-43 EPN2 ASB16 PIGR NINJ1 ARPIN LGALS3BP ARHGDIG NAA35 AMZ2 PMM1 SPATS2L SMAD7 ITIH1 MAGEL2 GPRIN2 ARHGAP10 DLGAP2
UNC119B RALGAPB AKTIP FGFR4 SLC6A12 SPANXA2-OT1 SETD7 MUC2 NOL4 LOC100506457 FAM124A MALT1 RGMB PON3 TPT1-AS1 EXOC3L1 PRSS36 LOC100506870 UTS2R ELSPBP1 HSD17B2 MAGEB2 SIM2 BACH2 BTG1
PRDM7 GPRIN1 CEMIP ADAP1 PLEKHH2 ALOX12 DMRTA2 TM4SF5 ZNF396 UFSP1 TSKU PRR35 BPIFA1 HFE LOC284632 MRPL24 CNTNAP1 TEX11 PTPRF PDE8B SLC22A14 CBL FBXL7 ZDHHC11 WSB2
PGLYRP3 UBE2H KIF1A NXNL2 IFT52 TMEM107 KRTAP2-4 RAB36 CHAC1 CDC42BPG CUEDC1 CYSTM1 EXTL1 TKTL1 KLHDC9 SCN10A KIF3B TRIL KRTAP19-3 PTCH1 GPR156 ANKRD29 CHIA OPN4 FAM47A
C19orf73 DIP2C AZGP1P1 TNFRSF18 OCA2 FAM13C PRMT8 CEACAM4 ATF3 HELZ2 HOXA2 SGSH LOC100130950 CAPN9 COL4A6 MIR31HG PKD1L2 C6orf47 GPR20 VCAM1 ASIP COL21A1 LINC00261 UBQLN1 LOC100507520
CYGB HHIPL2 IHO1 C6orf58 OR51B2 CLDN7 KCNIP4 NAGK DUSP14 CAP2 SLC6A4 TBC1D8 ZHX3 LCN8 IGFL1 CBLN3 PDPK1 VN1R2 C7orf57 SLC24A2 CCSER2 MTMR9LP HLA-F CC2D2A ADGRF5
ZNF501 R3HDML PTPRH RNF217 CHRDL2 EZHIP KIAA0753 WNT2B CLRN3 FHDC1 NUP88 SERPINB2 BICC1 PAWR TAC3 DNAI2 LGI3 IFT57 PER1 RAB28 LARGE2 NAT2 CDON KLHL14 SPRED2
PTPN14 NTS SCARA5 LOC100506725 MROH8 SLC39A2 RIPPLY3 ADAM9 LYNX1 CMTM2 OR4N4 DESI1 MXRA5 GLI2 TMEM14A FGFBP1 SEC22A CIMAP1A SHISA8 ADORA2A-AS1 PTPRZ1 TACC2 ABTB2 TMEM205 PPFIA2
PIN1P1 ATP10D DIO2 AP1S3 PKNOX2 IGLV1-40 PROX1 KRT27 CASQ1 SECTM1 RIIAD1 CGNL1 PROM2 HLA-J TCL1A GPR173 LY6D CHAD TIMP2 GBA3 TCEAL3 CLDN16 ZKSCAN7 SMCO4 DSCAM-AS1
FCRL5 ASXL3 KCNK3 PTPRO SLC12A3 MUC4 NUAK2 ARHGAP20 LPA HRCT1 PTK6 PSENEN ACSL3 PLXNA1 RAB27A PRSS8 NELFE NTSR1 ETV4 FTHL17 CALB2 LINC02912 PLXNB1 OR5J2 RHOQ
CCDC149 SEPTIN10 PLS3 MORC4 SORBS3 TAS2R1 KRT75 FAM216B NPAS4 GKN1 MYO1B FLJ41757 DNAH6
